Gene list: IL6 Expression Targets -> Nociception
Species: Homo sapiens
Database: Enrichr library Elsevier Pathway Collection
Set type: genes taking part in a curated pathway
Resource: http://www.transgene.ru/disease-pathways/

Genes (27):
CD14, CEBPB, CXCL8, ERBB2, GRB2, IL21, IL2RA, IL6, IL6R, IL6ST, JAK1, JAK2, MAP2K1, MAP2K2, MAPK1, MYL9, NOS3, PTGER4, PTGS2, PTPN11, RAF1, SOS1, SRC, STAT1, STAT3,
STAT5B, TYK2
